Organism: Homo sapiens
Source: Harmonizome dataset DisGeNET Gene-Disease Associations
Set type: disease
Association: gene-disease associations curated from genetic association studies
Measurement: genetic association by data aggregation from genome-wide association and other genetic association studies

Genes (12):
- PDCD1 (programmed cell death 1)
- SPATA2 (spermatogenesis associated 2)
- CLDN5 (claudin 5)
- RELA (RELA proto-oncogene, NF-kB subunit)
- ABCC8 (ATP binding cassette subfamily C member 8)
- RPL17-C18orf32 (RPL17-C18orf32 readthrough)
- SNCA (synuclein alpha)
- ZFTA (zinc finger translocation associated)
- RPL17 (ribosomal protein L17)
- CD274 (CD274 molecule)
- YAP1 (Yes1 associated transcriptional regulator)
- AQP1 (aquaporin 1 (Colton blood group))

Set: Childhood Supratentorial Ependymoma
Link: https://www.disgenet.org/browser/0/1/0/C0278650
